pancreas_Maehara04_20genes
Homo sapiens, GeneSigDB

Table II. Specificity of Microarray-Down-regulated genes

Tissue: Pancreas
Study organism: Human
Platform: Agilent_Human1A
Source paper: PMID 15352029, TableII-DownRegulated1

Genes (19):
- ALDH3A1 (aldehyde dehydrogenase 3 family member A1)
- ALDH6A1 (aldehyde dehydrogenase 6 family member A1)
- AREG (amphiregulin)
- ASAH1 (N-acylsphingosine amidohydrolase 1)
- CNN3 (calponin 3)
- CRIP1 (cysteine rich protein 1)
- DKK3 (dickkopf Wnt signaling pathway inhibitor 3)
- F3 (coagulation factor III, tissue factor)
- FBP1 (fructose-bisphosphatase 1)
- FHL1 (four and a half LIM domains 1)
- IGFBP7 (insulin like growth factor binding protein 7)
- KLK5 (kallikrein related peptidase 5)
- KRT7 (keratin 7)
- LY6D (lymphocyte antigen 6 family member D)
- MAGEA9 (MAGE family member A9)
- RGS3 (regulator of G protein signaling 3)
- S100A2 (S100 calcium binding protein A2)
- S100A4 (S100 calcium binding protein A4)
- TAGLN (transgelin)
